Organism: Homo sapiens
Source: Harmonizome dataset GeneSigDB Published Gene Signatures
Set type: PubMedID
Association: gene-PubMedID associations by PubMedID of publication reporting gene signature
Measurement: association by data aggregation

Genes (245):
ABCC1 ABHD13 ACACA ADAM19 ADI1 AGT ALB AMIGO2 ANKRD17 ANKRD28 ANXA13 AP2B1 ARF1 ARHGEF12 ARHGEF39 ARID2 ARL4C ARSB ATL2 ATRX BAMBI BCR BOD1L1 BTBD3 CABIN1
CACNA1I CCNG2 CCT6A2P CD47 CDC42BPA CDH4 CDK6 CDON CENPE CEP192 CEP290 CEP295 CLGN CNNM2 COL13A1 COL4A4 COPA CPE CREBBP CRIM1 CSH2 CTBP2 CTH CUL4A CXCL12
DAGLB DCTN2 DDHD1 DEDD DENND1B DENR DEPDC1B DESI2 DGCR8 DHFR2 DIP2A DLC1 DLG1 DLX4 DMAC2L DPH2 DPH6 DST ENO1 EPPK1 EREG EXOC4 FABP6 FAM219A FAM3C
FARSB FGF9 FN1 FRMD5 FTO FTX FUS FYB1 G2E3 GART GGT1 GJA1 GK GLRX3 GNA13 GPATCH2L GPATCH4 H4C3 HCFC1 HECTD2 HELLS HLA-DRB1 HLA-DRB3 HNRNPA1 HNRNPDL
HS3ST3B1 HYPK IFI6 IFITM1 IGHG1 IMMP2L ING3 INSIG1 ITGA2 KAT2B KHDRBS1 KIAA0040 KIF14 KLF4 KRIT1 LBH LOXL3 LPCAT1 LTAP1 MALAT1 MAP4K3 MARCHF6 MATN2 MBNL1 MBP
MCCC2 MCL1 MDN1 MIR17HG MIR568 MKX MPP7 MRPS30 MTHFD1L MYH10 N4BP1 NBPF1 NCOR1 NQO1 NSF NUP153 NUSAP1 OPHN1 PAG1 PAM PAN3 PAX5 PAX7 PDLIM5 PGM2L1
PHLDA1 PIGW PITPNB PLAT PLEKHA5 PNRC1 POGZ POLK PPM1D PPM1K PPP3CA PPP4R3B PRKAA1 PTK2 PTP4A1 PTPRG RAD51B RASA1 RBM24 RBPJ RECK REPS1 RHOU SAMD9 SAMHD1
SCAF4 SCD5 SEMA3C SENP6 SETD1B SETD5 SGK1 SGO2 SIM2 SLC19A1 SLC25A21 SLC30A1 SLX4IP SMAD3 SMCHD1 SMU1 SMURF1 SNORA74A SNRPA1 SP1 STK4 SYDE2 SYT1 TCF12 TCF7L2
TFCP2 TFPI TFRC TGFBI THEM4 THNSL1 THRAP3 TMEM123 TMEM131L TOMM20 TP53INP1 TPMT TPPP TRIB1 TRIB2 TRIM4 TRIM9 TRMT13 UBE2E3 UBE2J2 UGGT2 ULBP2 ULK4 USP24 USP6
VPS4A VTI1A WAPL WASHC4 WASL WNT16 WSB1 XPO7 XRCC5 YAF2 ZBTB14 ZBTB20 ZC3HAV1 ZCCHC12 ZDHHC21 ZNF207 ZNF574 ZNF668 ZNRF1 ZSCAN31

Gene list: 18927307-tableS2
Study: PMID:18927307
Link: http://genesigdb.org/genesigdb/signaturedetail.jsp?signatureId=18927307-tableS2
